# tizanidine

Organism: Homo sapiens
Source: DSigDB
Evidence: PubChem bioassay activity

Targets (1):
- AR (androgen receptor): Potency 26.6032 uM
